# PMC5836443-12864 2018 4568 MOESM5 ESM.xlsx-Protein Ubiquitination 20 AR-DE-Symbol AR

Organism: Homo sapiens
Source: Enrichr library Rummagene transcription factors
Set type: gene sets mined from supplementary tables of open-access papers
Resource: https://rummagene.com/

Genes (21):
BIRC2 DNAJB12 DNAJC15 DNAJC16 DNAJC24 DNAJC27 DNAJC7 ELOC HSP90B1 HSP90B2P HSPA9 PSMA3 PSMA4 PSMA6 PSMA7 PSMC5 PSMC6 PSMD9 RBX1 SKP1 USP3

Study: PMC5836443
